Structure: ray 8
Species: Caenorhabditis elegans
Database: Alliance of Genome Resources curated wild-type expression
Description: male sensory organ, eighth from most anterior.
Identifier: WBbt:0006953
Parent terms: is a ray
Child terms with annotated genes: ray 8 left (39); ray 8 right (39)

Genes expressed here (2):
- smp-2 (Sema domain-containing protein): (Nematoda Life Stage, in situ reporter) PMID:15073148
- smp-1 (Sema domain-containing protein;Semaphorin-1A): (Nematoda Life Stage, in situ reporter) PMID:15073148

Further genes annotated to more specific terms (39):
mab-3 bbs-8 mab-23 mab-21 ida-1 atp-2 srd-1 che-13 sin-3 bbs-5 mab-7 ins-2 klp-6 bbs-2 ldb-1 osm-12 sto-3 ram-5 ten-1 osm-9 nphp-1 ceh-13 osm-5 unc-130 dmd-3
cwp-5 stam-1 arl-13 che-2 nphp-4 mec-6 dop-4 lov-1 pkd-2 bbs-1 arl-6 eat-20 mab-20 sop-3
